Organism: Candida tropicalis MYA-3404
Source: Gene Ontology annotations
Aspect: biological process
Evidence codes: IEA electronic annotation

Genes annotated directly (1):
- PPZ1 (salt homeostasis regulator): acts upstream of or within, IEA

GO term: regulation of ferroptosis
Any process that modulates the frequency, rate or extent of ferroptosis.
Identifier: GO:0110075
Parent terms: is a regulation of programmed cell death
Regulates: regulates ferroptosis
